Organism: Mus musculus
Source: miEAA, GO Annotations mature

microRNAs (9):
mmu-miR-34a-5p mmu-miR-214-3p mmu-miR-34b-5p mmu-miR-199a-5p mmu-miR-155-5p mmu-miR-16-5p mmu-miR-195a-5p mmu-miR-15b-5p mmu-miR-34c-5p

microRNA set: positive regulation of connective tissue replacement (GO:1905205)
